# MP_ABNORMAL_URINE_OSMOLALITY

Organism: Mus musculus
Source: MSigDB 2026.2.Mm, Mammalian Phenotype Ontology

changes in the amount of ions in the urine compared to the normal state

Members (64):
- Agtr1a (angiotensin II receptor, type 1a)
- Bsnd (barttin CLCNK type accessory beta subunit)
- Slc4a4 (solute carrier family 4 (anion exchanger), member 4)
- Slc38a2 (solute carrier family 38, member 2)
- Slc4a1 (solute carrier family 4 (anion exchanger), member 1)
- Slc12a1 (solute carrier family 12, member 1)
- Ace (angiotensin I converting enzyme)
- Clcnka (chloride channel, voltage-sensitive Ka)
- Kcnj1 (potassium inwardly-rectifying channel, subfamily J, member 1)
- Mas1 (MAS1 proto-oncogene, G protein-coupled receptor)
- Col4a1 (collagen, type IV, alpha 1)
- Akr1b1 (aldo-keto reductase family 1 member B)
- Nlrp6 (NLR family, pyrin domain containing 6)
- Mmp17 (matrix metallopeptidase 17)
- Avp (arginine vasopressin)
- Uox (urate oxidase)
- Agt (angiotensinogen)
- Slc2a9 (solute carrier family 2 (facilitated glucose transporter), member 9)
- Sirt1 (sirtuin 1)
- Nedd4l (neural precursor cell expressed, developmentally down-regulated gene 4-like)
- Ppp3ca (protein phosphatase 3, catalytic subunit, alpha isoform)
- Ren1 (renin 1 structural)
- Stub1 (STIP1 homology and U-Box containing protein 1)
- Aplnr (apelin receptor)
- Umod (uromodulin)
- Aqp3 (aquaporin 3)
- Cltrn (collectrin, amino acid transport regulator)
- Slc4a11 (solute carrier family 4, sodium bicarbonate transporter-like, member 11)
- Ptger1 (prostaglandin E receptor 1 (subtype EP1))
- Aqp4 (aquaporin 4)
- Lin7c (lin-7 homolog C, crumbs cell polarity complex component)
- Gnas (GNAS complex locus)
- Slc26a7 (solute carrier family 26, member 7)
- Sctr (secretin receptor)
- Cldn2 (claudin 2)
- Aqp2 (aquaporin 2)
- Gpr4 (G protein-coupled receptor 4)
- Cd63 (CD63 antigen)
- Slc14a1 (solute carrier family 14 (urea transporter), member 1)
- Ptger3 (prostaglandin E receptor 3 (subtype EP3))
- Grn (granulin)
- Cyp11b2 (cytochrome P450, family 11, subfamily b, polypeptide 2)
- Aqp11 (aquaporin 11)
- Kctd1 (potassium channel tetramerisation domain containing 1)
- Ift88 (intraflagellar transport 88)
- Vamp8 (vesicle-associated membrane protein 8)
- Fermt1 (fermitin family member 1)
- Adcy6 (adenylate cyclase 6)
- Slc14a2 (solute carrier family 14 (urea transporter), member 2)
- Avpr2 (arginine vasopressin receptor 2)
- Scarb2 (scavenger receptor class B, member 2)
- Pla2g4a (phospholipase A2, group IVA (cytosolic, calcium-dependent))
- Npr3 (natriuretic peptide receptor 3)
- Cln3 (CLN3 lysosomal/endosomal transmembrane protein, battenin)
- Tgfb1 (transforming growth factor, beta 1)
- Akap11 (A kinase anchor protein 11)
- Abcg2 (ATP binding cassette subfamily G member 2 (Junior blood group))
- Atp6v1b1 (ATPase, H+ transporting, lysosomal V1 subunit B1)
- Mpv17 (MpV17 mitochondrial inner membrane protein)
- Slc5a2 (solute carrier family 5 (sodium/glucose cotransporter), member 2)
- Aqp1 (aquaporin 1)
- Tfap2b (transcription factor AP-2 beta)
- Clcnkb (chloride channel, voltage-sensitive Kb)
- Wwtr1 (WW domain containing transcription regulator 1)

Exact source: MP:0002987
